Organism: Homo sapiens
Source: Harmonizome dataset Pathway Commons Protein-Protein Interactions
Set type: interacting protein
Association: protein-protein associations from low-throughput or high-throughput protein-protein interaction data
Measurement: association by data aggregation

Genes (789):
ZFYVE1, FLII, STAM, PFDN2, RASA4, USE1, SH2D3A, ATR, NEK9, CHD4, NRAS, RIF1, STAT2, SAR1A, ARL5A, TBC1D1, RAB33B, XPOT, PLEK2, FNTB, SNX27, LYPD3, PDZD8, CHMP6, RAB6A,
PAWR, DST, STAMBPL1, PLEKHF2, LANCL1, ABR, BAZ1A, SOS2, RTN3, CADPS2, CPNE3, RABEP1, MVP, HOOK1, SPTBN1, ATG3, COPB1, GBF1, TLN2, PPP1CB, RASA4B, HAUS1, RB1, VAMP3, CHMP1B,
RAB1A, RAB9A, PIK3CA, USO1, GRB2, PRKCD, GNAI2, PTK2B, RPS6KA4, DOCK1, ELMO3, DNAJA2, CTNNB1, RABL3, ACAP2, ATP6V1B2, IST1, PCTP, SVIL, RHOG, COPZ1, CACYBP, SNX13, DYNC1H1, SH3BP1,
MAPK8, PRKAG1, TRIM28, SEPTIN8, TMED1, PTP4A1, PICK1, PIK3CD, ZWINT, PLEKHG3, GAB1, ILKAP, CHCHD4, RAB2A, LIN7C, PFDN5, VPS45, CHMP1A, SEPTIN10, SLC30A9, CDK4, DAB2IP, ARHGAP17, HNRNPU, ATP6V1A,
TELO2, ARFGEF1, DIAPH1, EPHA2, RANBP17, TNK1, BNIP1, OSBPL8, SEC23A, STEAP3, SNAP23, ATP6V1C2, VPS37B, MYO7B, PLEKHA2, SEL1L, RIC8A, PFDN1, MAPK7, PKN2, NIBAN2, SNX6, NSF, CCDC50, HTT,
CTNND1, RALB, SCAMP1, STOM, SNX5, VPS51, USP9X, LYN, KLC1, SEPTIN9, BSG, CHD3, SMC1A, ANXA4, NSMCE3, RAB7A, ARHGEF26, GRTP1, PPP1R7, TRAF3, KNTC1, MTOR, EPB41L2, SHB, AP2M1,
CAB39, NEDD1, PLCG2, UNC93B1, MAP7D1, KIF4A, ZWILCH, BLOC1S5, CDC23, TNFAIP8, ECSIT, DYNLL1, ALDH18A1, PIK3R1, RHOT1, CREB3, GAPVD1, SGK3, PPP1R9B, PLA2G4B, VPS33B, GOLPH3, EXOC6, WASHC2A, TAP2,
ANXA11, PCYOX1, MAPK13, CDK5, MYO6, HGS, RACK1, WASHC5, EIF2B2, CSNK1D, NCAPG, FLNB, SWAP70, NAPA, JAK1, GDI2, EIF2B3, RAF1, RAB18, TM9SF1, SNX14, GNA11, VPS52, RAB5B, RINT1,
SCAMP3, ASPSCR1, ATP6V0D1, CLTA, AP3S1, MVB12A, CENPV, RABAC1, WASHC4, TMOD3, HOOK2, RAB5A, SEC31A, PDS5B, CFL1, GRIPAP1, CCND1, SYNE2, ARF1, EPB41L5, VBP1, EXPH5, TRAF2, STAT5A, SNX1,
RAB10, ATP6V1D, AP3D1, LAMP2, XPO4, PIK3C3, ERBB3, GTPBP1, IQGAP1, SEC61G, RHOT2, RAB11B, VPS11, RAB23, COG3, EXOC3, GIGYF2, ERBB2, ARF4, CLPB, STXBP3, CDK1, SEPTIN7, LAMP1, KLC4,
PRAF2, GOLT1B, ERBIN, RASA1, SMC3, IRF9, CDK2, PIK3C2A, SEPTIN11, ACOT11, MAPRE1, PLEC, PPP2CA, MCM2, SLC25A33, DGKK, HNRNPA1, CHMP2A, RASA2, KHDRBS1, URGCP, ARL8A, VPS35, DUSP3, VPS26A,
NF1, GNAI3, EIF2B5, COMMD3, SMAD4, ARL1, IQGAP3, NRBP1, NAPG, CISD2, KIFC1, AP1S1, PHB1, CDK11A, GAB2, STK38, DTNBP1, RABL2A, USP8, LGALS1, AP1M2, CPLX1, PFDN6, TAGLN2, UHRF1,
ANAPC7, RASIP1, RAB1B, EXOC1, SOS1, VRK1, RASGRF1, MAD2L1, MGST3, XRCC6, TRRAP, UBC, COPB2, NUP50, CNN2, SCARB2, STAT3, RASAL2, COG4, ARL15, SEPTIN14, RAB19, GLYR1, NF2, PACSIN2,
PIK3C2B, RAB14, GNAS, ATP6V0C, BLOC1S6, WDFY3, PITPNA, ANXA6, DGKQ, CDIPT, SPECC1L, TFRC, PMF1, IQGAP2, NEXN, MAP2K4, TTI1, EPS8L3, ARF6, RUFY1, ANXA3, VAPB, STARD5, ATG7, DOP1B,
ERGIC3, CUX1, ANXA9, AP2A1, LEMD3, KIF11, KIF2A, SNX17, MYH9, GM2A, AIDA, ATM, MAPK8IP3, NEK6, CLASP2, NEU1, STX18, PPP2R1B, SDF4, GOSR1, VTI1A, VAV2, PPP2R2A, LMO7, MAP1S,
TSG101, PIK3R5, VPS33A, BET1, USH1C, GNB1, ICAM1, PITPNM1, MAP2K2, SCAMP4, EIF2D, STX4, EXOC7, ADRM1, BCAP31, CHP1, GOLGA7, VTA1, DIDO1, SKP1, HAX1, GOLPH3L, TBC1D10B, STAT5B, ACVR1,
TJP2, HIP1, WASL, VAC14, PTK2, SHC1, BAIAP2, CTSA, AFDN, CDC42BPB, MAPK1, HSPA1B, CNPY3, LRP10, RMND1, SELENBP1, ATP6V1G1, GNAI1, FGD3, VDAC3, RPS6KA3, ARHGEF1, YIF1A, TSC1, PRKAR2A,
SH3GL2, SNAP29, PSAP, MAPKAPK2, AGK, ITPK1, RSU1, ARFGEF2, LGALS4, MISP, RAP1A, MAPK3, NME2P1, PLIN3, RALA, EXOC5, ARHGEF2, DYNC1I2, RHOF, TGFBRAP1, SCP2, RAP2B, REPS1, CANX, DNMBP,
UCHL3, FBLN1, CLTC, AP2A2, OSBPL11, ROCK1, CDC5L, RAPGEF3, STX5, TUBGCP2, ANXA1, MON2, SMC2, SH3GLB2, DYNLRB1, FLOT1, PTPN1, ARHGEF10L, GOPC, VPS29, KIF20B, STAT4, PLEKHA5, PPP1CA, VPS25,
TRIM24, PLS1, VPS16, MOB1B, OSBP, RHOA, FNBP1L, VAMP7, STX17, VPS18, DYNC1LI1, TAOK1, EXOC2, SEC61A1, BLOC1S2, PPM1B, SH3GLB1, TAP1, RIMS1, CALR, ACTN4, GRAP, SCYL1, RRAS, STARD10,
ERLIN1, ASAH1, RBMX, ARL6IP1, GNAQ, CDC42SE2, PRKDC, ANXA7, ARCN1, DOCK6, PDCD6, RABL6, DCTN2, RBX1, CKAP5, ARL8B, ANXA2, SPECC1, GNB2, TP53BP2, ACSF2, EPHB2, BLOC1S1, LGR5, IPCEF1,
ARHGAP18, SHD, FERMT1, ERGIC2, EXOC4, PPP1R12A, RAP1GDS1, VPS4B, GBA1, PPP4R3A, ULK3, MAP2K3, EHD4, SNX7, FYN, TUBB4B, PPM1A, PIK3CG, ANKFY1, VIPAS39, DOCK5, ABCG2, ILK, PHGDH, STX12,
PRKAB1, EIF2B1, ERGIC1, SNX8, TBC1D4, SNTB2, GADD45GIP1, SNX4, STAT1, RAN, RIN1, BCAP29, EXOC8, RAB21, ANKRD11, SEC61B, CALM1, COPE, AHNAK, LRBA, VPS39, PLEKHH1, PTPN6, STARD7, WASH2P,
SIGMAR1, ERLIN2, RASL11A, ERBB4, WASF2, VPS36, PACSIN3, STX16, RACGAP1, CYC1, ADAM10, MAPK14, GNB4, SHC2, NCSTN, PHLDA2, NAAA, MOSPD2, PLA2G4A, PGAM5, LGMN, HCFC1, MAIP1, RAPGEF4, SNX2,
TRAPPC4, RAB8A, EPS8, PAN2, TMED10, CHMP5, AHSG, TXLNG, RAB20, ZFPL1, DCTN3, STOML2, PKM, NAGLU, SEC22B, FIG4, AKT1S1, GAB3, RTN4RL2, PITPNB, TAOK3, COPG1, WDFY1, EPS8L2, PLEKHA1,
PDCD6IP, BMPR1B, MYOF, SNX15, ARAP1, ARAP3, PRKAA1, ARHGAP1, ARHGAP35, ALPP, GOSR2, RSF1, STAT6, PSEN1, SNF8, GNG12, GSK3B, YKT6, STX3, SMAD2, TJP1, LSG1, SNX12, CLCN7, PPP5C,
BIN1, RANGAP1, RPS6KA5, FOLR1, TRIM69, RAB17, TRAPPC5, SMAD3, WLS, PTPN9, PIK3CB, TBCD, SMURF2, PIN1, SFT2D2, SNX3, EIF2B4, PHLDA3, RAB35, NME2, VAMP8, ATG5, RAB3GAP1, KIF5B, MARK2,
VASP, DNAJA1, SYK, CDC42, TOM1, SEPTIN2, BCCIP, RAB25, CLN5, TBC1D17, SHC3, RAB5C, CHEK1, VAPA, RPL17, ARFRP1, LAMTOR3, DYNC1LI2, ABI1, RAC1, PGGT1B, NKIRAS2, OSBPL10, PDCD4, KIF1A,
AP2B1, SACM1L, SPC25, SFT2D3, DSG2, AP1G1, LRCH4, SCAMP2, STX7, GALC, HNRNPCL1, ARHGAP8, SNAPIN, AP3B1, RHEB, APPL2, RAB43, CSNK2A2, SNX9, CPNE1, STK39, TPX2, ZW10, RPS6KA1, AP3M1,
RAB13, RALGDS, GAA, HIP1R, TEC, GOLIM4, BLOC1S4, PIK3R4, RAPGEF1, CDC42BPG, PLEKHA7, TXLNA, KLC2, HLA-C, EHD1, VPS4A, OXSR1, DNM2, SYNJ2BP, TBC1D15, NUDC, TBC1D9B, FLOT2, CIB1, PHB2,
TRAPPC3, FRMPD3, HLA-B, RANBP1, OSBPL3, DNM1L, ARAF, SCFD2, PLCG1, PPT1, ANXA5, EGFR, PDS5A, SMC4, CSNK1A1, SNPH, FGD4, VPS28, HAUS3, CPM, SCFD1, ATP6V1C1, BAZ1B, ARL2, GPRC5A,
RASSF5, CASK, COG5, MAPKAPK3, STAG1, TLN1, XPO7, STXBP2, TIMM50, RAC2, RAB3GAP2, ATP6V1E1, TTC19, ATP6V1H

Gene list: RRAS2
related RAS viral (r-ras) oncogene homolog 2. This gene encodes a member of the R-Ras subfamily of Ras-like small GTPases. The encoded protein associates with the plasma membrane and may function as a signal transducer. This protein may play an important role in activating signal transduction pathways that control cell proliferation. Mutations in this gene are associated with the growth of certain tumors. Pseudogenes of this gene are found on chromosomes 1 and 2. Alternate splicing results in multiple transcript variants. [provided by RefSeq, Apr 2010] (NCBI Entrez Gene Database, 22800)
Link: http://www.ncbi.nlm.nih.gov/gene/22800
